# FOXI2 (forkhead box I2)

Organism: Homo sapiens
Source: ChEA3, GTEx co-expression library
Content: the 300 genes whose expression follows the factor's most closely across GTEx samples

Co-expressed genes (300):
TGM3, PAX9, PITX1, CYSRT1, EPIST, IL1RN, VSIG10L, RAET1L, ZNF185, MUC21, FUT6, GBP6, MAB21L4, MALL, ANXA1, TMPRSS11B, TTC9, KRT4, PADI1, PRSS27, S100A16, PPL, RNF224, S100A14, RNF223,
ENDOU, OTOP3, EMP1, KRT78, CSTB, CRYBG2, FALEC, MAL, CSTA, TTC22, DSG1-AS1, CAPN14, EPHA2, CRNN, TGM1, IL12A-AS1, DSG3, TMPRSS11BNL, EPGN, SPRR3, LINC02487, TMEM40, ADH7, CIMAP2, A2ML1,
LINC02538, USH1G, LINC02178, KLK13, ECM1, EPS8L1, EVPLL, RNF222, SMAGP, UGT1A7, CNFN, RAET1E, LINC01269, FTLP10, DSC2, LYPD2, NMU, SAMD5, BARX2, N4BP3, RHOD, TRIM16, RABGGTA, TPRXL, GRHL3,
GPR78, TMEM184A, IL36A, ZDHHC13, KRT13, LINC00958, NIBAN2, DYNAP, EPHA1, TMPRSS11E, ESPL1, SPINK5, RHCG, CRYBG1, SERPINB2, CRCT1, C6orf132, RAB10, CYP4F29P, ERO1A, TMOD3, FUT3, GIPC1, VPS4B, LINC02323,
PTK6, RIPK4, KLK10, GJB2, C1orf116, FAM135A, LINC00330, SERPINB13, SACK1A, CAPN1, TXNDC17, SLC34A3, MAL2, SCEL, GRPEL2, RAB25, TMPRSS11GP, CYP4F35P, SLK, TXN, NAA20, PHACTR4, SACK1H, SPRR1A, FBXW10B,
CRABP2, MPZL2, ARK2N, PLEKHM1, RNF225, TBX6, TMPRSS11F, USP6NL, KLK12, CLIC3, TACSTD2, S100A2, C15orf62, OR7E14P, OR7E91P, PRDM1, ANKRD20A11P, NCCRP1, GSTP1, EHF, IGFL1, TTLL12, FGFBP1, GDPD3, PLD2,
FAM25A, GRHL1, S100A10, ZNF860, EDAR, SIM2, EVPL, TMPRSS4, GNA15, SPINK7, MIR3972, DMRTA2, ADGRF1, CALML3, FABP5, CLCA3P, IQANK1, ZSWIM4, LRATD2, TMPRSS11A, RAET1G, TMEM79, TICAM1, SH3GL1, SAMD9,
LPAR5, PRSS22, LAD1, ABTB3, SOX15, HOXB1, SULT2B1, NLRX1, CLCA2, ZNF562, RELCH, RCOR1, CCDC120, SOWAHC, SPRR2A, LY6D, PROM2, CPNE3, ZNF426, TPRG1, SPINT1, SPNS2, PADI3, GID8, LINC00443,
AFDN, ATG9B, AQP3, PPP4R1, CBR3, ZBTB7C, IVL, SFN, DHRS1, ALDH3A1, FZD10, LYPD3, MAST4, CASTOR1, BMAL2, PLEKHN1, MEAK7, CDKN2B, ALS2CL, PYM1, LINC00536, EPS8L2, PLEKHA7, ZNF823, ARF6,
C19orf33, MUC20, DUSP5, PRRG4, MYEOV, RAP2B, ZDHHC5, CDCP1, SERPINB3, HES2, ZNF431, RHOV, PKP3, DTX2, SCEL-AS1, SCRIB, TP53I3, GRB7, FMO9P, NHERF1, TMPRSS11D, SLURP1, GJB6, RARG, IGSF3,
TMC1, EYA2, FABP12, SEC24C, GPR157, MAB21L3, ACOX3, LNX1, CELSR1, ARGLU1-DT, TUBA1C, NIPAL1, SLC8A1-AS1, PPP2R2A, LINC01873, MGST2, SLC25A43, ESRP2, DAPP1, LINC02560, FAM110C, MSGN1, SEMA3F, SERPINB1, CD164L2,
ITPKC, NAGK, KRT16P3, ZNRF1, UPK3BL1, RAB11A, NFE2L2, OVOL1, NECTIN1, GPR87, RBBP8NL, KLK11, TRPV4, ZBTB5, RREB1, PIGN, ALDH3B2, TVP23B, DUOXA1, TRIP10, PGM2, RHBDL2, GJB5, MDFI, CBR3-AS1
